ZNF483 (zinc finger protein 483)
Homo sapiens, ChEA3 tissue library, breast

Content: genes co-expressed with the factor in samples of this tissue

Co-expressed genes (300):
RP11-307A17.2 FAM221A C2orf81 TCEANC2 ACBD7 ZNF791 AP006285.1 AP006285.2 SLC35E3 ZNF321P PSPN RP11-124D2.7 CA5A ZNF556 HYKK ZNF891 HAMP NMNAT1 LINC02210 ZNF383 NANOG TAF8 SLC36A2 ZNF665 RP11-551L14.4
C2CD3 TSLIG3C TSSC2 ZNF506 MORN3 TMEM236 CNR2 DACT3 PABIR3 ZNF283 LRRC57 SLC26A8 LMNTD1 TCF23 DRAXIN RP11-111M22.2 ZNF674 IDO2 RP11-169L17.3 ZNF793 SLC4A5 MSANTD1 ZBTB8B ZNF713 ZNF850
CFAP97D1 MTO1 ST8SIA5 MCF2L2 NPFFR1 FCAR CYB5R5 RP5-1198O20.5 SFI1 INSL6 ALG14 RPS6KA5 CCDC125 UNC80 ZNF70 RP11-231P20.2 RP11-58E21.1 SEC14L6 ZBTB25 ATP1A4 ZFP14 DCDC1 CTD-2192J16.17 GPALPP1 MS4A10
ZNF765 EFCAB11 ZNF774 MIR9-1HG AP4S1 PLA2G4C ZNF567 CYP3A5 DLEU1 METTL2B RP11-809N15.3 DAPK2 ZNF546 ZNF726 OPRD1 C5AR2 GALR1 RILPL2 RP4-701O16.5 OLA1P2 ESYT3 SAG OLA1P3 FUT1 TVP23C
ZNF154 LYRM7 HINFP RP11-455G16.1 PCDHB1 CRPPA CHST6 LRRC34 PLCXD1 DZANK1 CRYBB2P1 LRRC36 FGF13 TRIM72 ZNF829 SMIM31 DDX25 LILRA5 ZNF8 AFMID GSG1 PCDHGA6 KIR3DX1 DPY19L2P2 GEMIN6
CACNA1A FAM153B PRDM7 CNBD2 KCNE1 RNF125 SCAI DHODH OR7D2 BBS5 ZNF568 PPP5D1P LRRC19 ZNF549 CCL16 OPA3 ZNF397 ASPA SLC5A5 XPNPEP3 AICDA ABHD1 GPR82 RP11-586D19.1 ZNF429
AC008072.1 NOS1 ZNF100 GTF2IP7 FBXO48 WDR17 ACOT11 ACTG1P9 BNIP3P28 CCR4 FBXW10 SMG1P7 IZUMO1 HTR3B EYS ABRAXAS1 ZKSCAN3 SLC71A3P TMEM192 NIBAN3 GTF2IRD2 METTL21A AC016712.1 HYAL4 NR5A2
RP11-10O17.1 CTC-539A10.7 C2orf92 ZNF605 HAP1 SLC24A4 ZNF716 SNX29P2 PATE4 TOGARAM2 RP11-153M7.3 TYW5 DNAH9 RP1-296G17.3 SLC19A4P RGR ZNF554 GABPB2 DNAL1 SUZ12P1 CFAP221 ATP6V0A2 ZNF345 KSR2 TRMT9B
TMEM266 CATSPER2 RASEF SLC22A20P ZNF766 ZNF519 GTPBP10 MAPKAPK5 KCTD19 KLRD1 SCN3B ZNF619 AC156455.2 TMEM116 CCDC30 RP11-74M13.4 ZNF445 MED9 HELB CATSPERB WDR31 BEST1 THAP6 PKD1L2 RDH16
ZNF396 CACNB4 PCDH11Y RP11-44F14.1 CA14 RP11-2I17.1 INO80C LRRC2 ZNF670-ZNF695 SETDB2 SPIRE2 PGBD4 AC009967.3 PRR23C ZNF347 AC025335.1 ZNF430 ALG11 SLC13A4 CHST12 RP11-308D16.2 CIBAR1P2 ZNF566 SLC14A2 CSF2RA
ZNF844 WTIP PRND RP11-286N22.8 IYD AC110926.4 PSMD10P2 SLC25A16 SIGLEC8 SLC27A5 SLC30A4 ATCAY BNIP3P37 CTD-2245F17.3 AC063976.7 LCTL RP3-499B10.3 AS3MT LCA5L FAAP24 CCDC38 ABHD18 CYB5R4 IGHVII-30-43 TSPAN10
FAM9B RAD51D KCNA7 VSIG1 CCDC180 RNASE10 SLFN12L UTS2B LLNLF-187D8.1 AGO3 UNC13C MYOM3 PIF1 CFAP92 TMEM67 SCN10A CFLAR AC069542.1 ATP6AP1L MRPS17P1 LRMDA WDR93 MYL10 ATXN3 CTD-2554C21.2
